# crohn disease; rectal fistula

Organism: Homo sapiens
Source: Harmonizome dataset GAD Gene-Disease Associations
Set type: disease
Association: gene-disease associations curated from genetic association studies
Measurement: genetic association by data aggregation from genome-wide association and other genetic association studies

disease cluster belonging to disease group immune (Genetic Association Database)

Genes (26):
ATG16L1, BSN, CCNY, CDKAL1, CLSTN2, DLG5, FAF1, GPC5, HERC2, IBD5, IL12B, IL23R, IRGM, LCT, LYRM4, NELL1, NKX2-3, NOD2, POU2F1, PTPN2, SLC22A23, STAT3, STX8, TLR4, TNFRSF1B,
TNFSF15
